# Ehlers-Danlos syndrome musculocontractural type 1

Organism: Rattus norvegicus
Source: Alliance of Genome Resources disease annotations
Evidence codes: IEA electronic annotation

An Ehlers-Danlos syndrome that is characterized by distinctive craniofacial dysmorphism, congenital contractures of thumbs and fingers, clubfeet, severe kyphoscoliosis, muscular hypotonia, hyperextensible thin skin with easy bruisability and atrophic scarring, wrinkled palms, joint hypermobility, and ocular involvement and that has material basis in homozygous or compound heterozygous mutation in the CHST14 gene on chromosome 15q14.

Associated genes (1):
- Chst14 (carbohydrate sulfotransferase 14): implicated via orthology, IEA based on CHST14 (Hsa), Chst14 (Mmu)

Identifier: DOID:0080736
Synonyms: adducted thumb, clubfoot, and progressive joint and skin laxity syndrome; adducted thumb-clubfoot syndrome; adducted thumbs Dundar type; ATCS; CHST14-RELATED CONDITION; CHST14-RELATED DISORDERS
Parent terms: is a autosomal recessive disease; is a Ehlers-Danlos syndrome
